Organism: Homo sapiens
Source: Probes & Drugs

Targets (10):
- CDK2 (cyclin dependent kinase 2): biochemical pActivity 6.03
- CCNT1 (cyclin T1): biochemical pActivity 7.7
- CDK13 (cyclin dependent kinase 13): biochemical pActivity 7.53
- CDK12 (cyclin dependent kinase 12): biochemical pActivity 7.13
- CCNH (cyclin H): biochemical pActivity 5.92
- CCNK (cyclin K): biochemical pActivity 7.53
- MNAT1 (MNAT1 component of CDK activating kinase): biochemical pActivity 5.92
- CDK7 (cyclin dependent kinase 7): biochemical pActivity 5.92
- CDK9 (cyclin dependent kinase 9): biochemical pActivity 7.7
- CCNE1 (cyclin E1): biochemical pActivity 6.03

Compound: CDK12-IN-E9
